embryonic posterior visceral endoderm
Mus musculus, Alliance of Genome Resources curated wild-type expression

Identifier: EMAPA:38134
Parent terms: is a embryonic visceral endoderm; part of posterior visceral endoderm
Aspect: anatomical structure

Genes expressed here (1):
- Mixl1 (Mix paired-like homeobox): (TS11, immunohistochemistry) PMID:24632399
